# negative regulation of mitotic cytokinesis

Organism: Schizosaccharomyces pombe
Source: Gene Ontology annotations
Aspect: biological process
Evidence codes: EXP inferred from experiment; IBA biological aspect of ancestor; IGI genetic interaction; IMP mutant phenotype

Any process that stops, prevents or reduces the frequency, rate or extent of mitotic cytokinesis.

Genes annotated directly (4):
- pmk1 (MAP kinase Pmk1): involved in, IMP PMID:19279143
- byr4 (two-component GAP Byr4): involved in, IGI with spg1 PMID:9742395; IBA
- cdc2 (cyclin-dependent protein kinase Cdk1/Cdc2): involved in, EXP (happens during mitotic anaphase) PMID:34402513
- cdc16 (two-component GAP Cdc16): involved in, IGI with spg1 PMID:9742395

Further genes annotated to more specific terms (5):
pck1 kin1 shk1 pom1 sty1

Identifier: GO:1902413
Synonyms: down regulation of cytokinesis after mitosis; down regulation of mitotic cytokinesis; down-regulation of cytokinesis after mitosis; down-regulation of mitotic cytokinesis; downregulation of cytokinesis after mitosis; downregulation of mitotic cytokinesis
Parent terms: is a negative regulation of cytokinesis; is a regulation of mitotic cytokinesis
Regulates: negatively regulates mitotic cytokinesis
Child terms with annotated genes: negative regulation of mitotic cytokinetic process (6)
